microRNA set: ribonucleoside binding
Species: Mus musculus
Database: miEAA, miRPathDB GO Molecular function mature

microRNAs (1):
mmu-miR-3093-5p
